Organism: Xenopus tropicalis
Source: Alliance of Genome Resources disease annotations
Evidence codes: IEA electronic annotation

Associated genes (1):
- sel1l (SEL1L adaptor subunit of SYVN1 ubiquitin ligase): implicated via orthology, IEA based on SEL1L (Hsa)

Disease: neurodevelopmental disorder with hypotonia, poor growth, dysmorphic facies, and agammaglobulinemia
A syndrome characterized by early infantile onset of hypotonia, feeding difficulties, poor overall growth, dysmorphic facies, profound developmental delay, and recurrent upper and lower respiratory infections associated with agammaglobulinemia that has material basis in homozygous mutation in the SEL1L gene on chromosome 14q31.
Identifier: DOID:0070812
Synonyms: NEDHGFA
Parent terms: is a autosomal recessive disease; is a agammaglobulinemia; is a Facies; is a Neurodevelopmental Disorders; is a Muscle Hypotonia
